Organism: Homo sapiens
Source: ChEA3 tissue library, liver
Content: genes co-expressed with the factor in samples of this tissue

Co-expressed genes (300):
C1QTNF9B, BEND3P1, PPIEL, RP11-330M2.4, HMGB3P20, RP11-141C7.5, RP11-55J15.2, GCSHP3, AC010642.2, PTMAP4, RP11-346J10.2, RP11-266K4.1, AC213203.1, ETDB, IDI2, PAX9, SLC6A21P, RP11-727A23.8, RP13-210D15.9, FBP2, PCBP2, BEND3P3, WASHC2FP, LIAT1, RP11-119D9.4,
DEFB109D, RP11-77K12.5, AGAP14P, RP11-236F9.2, GLUD1P3, MIPEPP3, ZNRF2P2, RP11-157L3.6, RP11-342A23.1, AC130709.1, DFFBP1, RP5-1065J22.4, RP11-69H7.2, RP11-795F19.5, CATSPERZ, TEX12, RP11-104G3.2, RP4-614O4.11, BMS1P3, CTD-2666L21.1, PPP1R2P2, MATN1, RP11-723O4.3, RP11-27I1.4, RP11-23J9.6,
AC005779.2, RP11-403P17.5, RP11-508N22.9, AC073135.8, CICP6, RP11-15B24.3, MED28P7, GPR79P, SCGB1A1, PTCHD3P1, RP11-81A22.5, ZNF839, AC243587.1, HMGN2P5, OFD1P6Y, HCG22, FAM238A, RP11-741G21.1, AC092835.2, RP11-1281K21.2, BMS1, PCBP2P1, RP11-605P22.1, PFN1P6, SVIL2P,
RPS21P4, RP11-475I24.9, LMAN1L, CTD-2547E10.6, RP11-128B16.5, RP11-576N17.3, RP11-403I13.9, RP5-937E21.8, CCDC179, SPINK7, CTC-490E21.12, RP11-403I13.4, BMS1P21, FAM25A, ST3GAL1P1, FAM91A3P, RP11-392E22.5, RP11-274B21.13, PFN1P3, AC010547.9, HSFY2, OR5AK1P, XX-FW81066F1.2, TRGV1, CCL27,
ESRRAP2, HNRNPCP2, CLCP1, NUS1P2, LRRC77P, ST13P5, DUXAP8, RP11-369J21.13, RP11-84A14.6, AC007389.1, RP11-100G15.12, MUC22, SCAMP1, FXYD6-FXYD2, RP11-143H17.1, RP3-465N24.5, FGF10, RP11-248C1.3, ENPP7P4, CLCA4, PYY2, IMPA1P1, RP11-214K3.25, PSPC1P1, CLDN34,
FBXW10B, CALML3, ULK4P2, MRPL35P3, SMURF2P1, RP11-407P15.1, AC007228.8, CCPG1, RP11-727A23.1, AC018804.6, AL365273.1, TSSK1B, GPAA1P1, SIGLEC22P, STRIP1, RP11-343C2.7, RP11-123K3.4, H3-7, MRPS6P2, ZNF705EP, PTP4A1P6, BMS1P7, RP11-382B18.5, RP11-456N14.6, RPSAP41,
VPS11, RP13-210D15.4, BP-2171C21.2, RPL13P6, RP11-697N18.3, RP11-212P7.1, ADAD2, API5P2, CYP4A26P, CTD-2285G11.1, FAM91A1, CFAP99, RP11-343C2.9, ATE1OSP, AC023908.1, AF011889.5, SUGT1P1, SPATA20P1, PGBD4P3, RP11-505K9.4, RP11-10G12.2, GAPDHS, RP11-402G3.3, BMS1P4, RPL23AP18,
ZNF705A, RP11-467J12.4, RP11-574E24.3, ANKRD7, RP11-145E5.5, HNRNPA1P62, H3P4, ZBTB45P1, HNRNPA1P7, YTHDF3, CH17-478G19.2, GLUD1P6, ZP3RP, PSMB3P2, FAM238B, BMS1P22, AC000095.12, RP11-645C24.4, RP11-23J9.7, RP11-73B2.6, PFN1P4, SLC39A12, OR5AK2, OR2C3, RP11-307N16.6,
HMGN2P38, ZFP92, SPDYE12, CSPG4P10, RPL23AP51, AP002884.2, MT1CP, RP11-303G3.6, WASHC2EP, AC093724.2, FADS2B, PDE4DIPP4, ADRB3, PPP1R2, TRIM26BP, IFITM4P, GLUD1P2, RP11-885B4.2, PDZK1P1, RP11-553K23.2, FOXD3, IGKJ2, KIAA0040, ADAM20P1, SPTLC1P1,
GS1-259H13.13, RP11-464D20.2, RP11-702H23.2, RP11-265D19.6, OVCA2, LINC03124, AC092798.2, ANKRD20A17P, RP11-690I21.3, LA16C-306E5.2, NEURL4, RBBP4P2, MYH2, AC096579.13, SAA2-SAA4, POLDIP2, ASB15, FKBP4, RP11-613H2.1, RPL23AP34, OR10J8P, C3orf80, CTC-312O10.2, CSNK2A3, MICE,
HSD3BP5, CTD-2207L17.1, RP3-454G6.2, LRRC74BNL, ALX3, PDXDC1, GOLGA8M, OR2A1, UBE2L2, SPDYE18, RNF2P1, RP11-453E17.3, RP11-434D12.1, RP11-322E11.6, RIOX1, RSU1P3, TSSK2, RP11-435F17.3, RP11-495P10.10, AC144568.4, CEP164P1, DYNLRB2, RP11-643G16.4, OR8T1P, RPS10P16,
LDHAL6B, NUP210P3, MYOT, NOL12, GALNT2, RP4-777O23.3, CTD-2313N18.7, RP11-96L14.7, RP11-385J1.3, RP11-1221G12.2, ADIPOQ, RP11-848G14.2, RP11-353N4.5, SEC22B, PKD1L3, HMGN2P27, HMGN2P28, UBXN8, RP11-206L10.8, GJA9, AC018735.1, AC004381.8, RP11-551L14.8, SMIM2, RP11-478C6.2

Transcription factor: SKOR1 (SKI family transcriptional corepressor 1)
